NR2C1 (nuclear receptor subfamily 2 group C member 1)
Homo sapiens, TransmiR v3, ChIP-seq

Level 1: binding at a predicted promoter (94):
hsa-mir-3202-2 hsa-mir-7703 hsa-mir-3190 hsa-mir-628 hsa-mir-7161 hsa-mir-4734 hsa-mir-7705 hsa-mir-4773-2 hsa-mir-1237 hsa-mir-6846 hsa-mir-4754 hsa-mir-6833 hsa-mir-4489 hsa-mir-6515 hsa-mir-5004 hsa-mir-606 hsa-mir-8075 hsa-mir-3615 hsa-mir-10398 hsa-mir-1976 hsa-mir-12136 hsa-mir-6777 hsa-mir-10394 hsa-mir-3134 hsa-mir-6746
hsa-mir-651 hsa-mir-6852 hsa-mir-3124 hsa-mir-3178 hsa-mir-4753 hsa-mir-33b hsa-mir-10395 hsa-mir-3193 hsa-mir-192 hsa-mir-4692 hsa-mir-6859-1 hsa-mir-22 hsa-mir-3978 hsa-mir-7155 hsa-mir-1-1 hsa-mir-12130 hsa-mir-5692c-2 hsa-mir-6721 hsa-mir-616 hsa-mir-6859-2 hsa-mir-21 hsa-mir-6859-4 hsa-mir-6073 hsa-mir-652 hsa-mir-1284
hsa-mir-6871 hsa-mir-640 hsa-mir-3940 hsa-mir-4737 hsa-mir-194-2 hsa-mir-4435-1 hsa-mir-4999 hsa-mir-564 hsa-mir-5706 hsa-mir-3162 hsa-mir-6132 hsa-mir-6083 hsa-mir-4796 hsa-mir-6883 hsa-mir-568 hsa-mir-658 hsa-mir-5194 hsa-mir-181c hsa-mir-4638 hsa-mir-619 hsa-mir-6505 hsa-mir-6796 hsa-mir-4437 hsa-mir-12121 hsa-mir-3171
hsa-mir-6853 hsa-mir-3928 hsa-mir-4678 hsa-mir-5584 hsa-mir-219a-1 hsa-mir-6516 hsa-mir-1244-1 hsa-mir-4726 hsa-mir-181d hsa-mir-12119 hsa-mir-563 hsa-mir-3202-1 hsa-mir-5002 hsa-mir-4738 hsa-mir-7-3 hsa-mir-133a-2 hsa-mir-548f-3 hsa-mir-3122 hsa-mir-4728

Level 2: binding at a promoter supported by high-throughput data (104):
- hsa-let-7i
- hsa-mir-101-2
- hsa-mir-1226
- hsa-mir-1227
- hsa-mir-1236
- hsa-mir-1255b-2
- hsa-mir-1285-1
- hsa-mir-1288
- hsa-mir-1469
- hsa-mir-148a
- hsa-mir-186
- hsa-mir-1914
- hsa-mir-194-1
- hsa-mir-215
- hsa-mir-2277
- hsa-mir-3064
- hsa-mir-3115
- hsa-mir-3126
- hsa-mir-3150a
- hsa-mir-3158-1
- hsa-mir-3173
- hsa-mir-339
- hsa-mir-3652
- hsa-mir-3653
- hsa-mir-3654
- hsa-mir-3655
- hsa-mir-3656
- hsa-mir-3677
- hsa-mir-4258
- hsa-mir-4263
- hsa-mir-4448
- hsa-mir-4498
- hsa-mir-4506
- hsa-mir-4515
- hsa-mir-4534
- hsa-mir-4644
- hsa-mir-4664
- hsa-mir-4690
- hsa-mir-4721
- hsa-mir-4723
- hsa-mir-4727
- hsa-mir-4745
- hsa-mir-4748
- hsa-mir-4750
- hsa-mir-4766
- hsa-mir-4779
- hsa-mir-4781
- hsa-mir-5009
- hsa-mir-5047
- hsa-mir-5088
- hsa-mir-5091
- hsa-mir-5094
- hsa-mir-5187
- hsa-mir-548bb
- hsa-mir-548u
- hsa-mir-558
- hsa-mir-562
- hsa-mir-5697
- hsa-mir-571
- hsa-mir-579
- hsa-mir-593
- hsa-mir-611
- hsa-mir-612
- hsa-mir-6133
- hsa-mir-636
- hsa-mir-638
- hsa-mir-647
- hsa-mir-6512
- hsa-mir-659
- hsa-mir-6729
- hsa-mir-6733
- hsa-mir-6735
- hsa-mir-6749
- hsa-mir-6750
- hsa-mir-6751
- hsa-mir-6758
- hsa-mir-6759
- hsa-mir-6762
- hsa-mir-6776
- hsa-mir-6789
- hsa-mir-6790
- hsa-mir-6791
- hsa-mir-6793
- hsa-mir-6797
- hsa-mir-6800
- hsa-mir-6806
- hsa-mir-6816
- hsa-mir-6820
- hsa-mir-6831
- hsa-mir-6834
- hsa-mir-6840
- hsa-mir-6844
- hsa-mir-6847
- hsa-mir-6854
- hsa-mir-6856
- hsa-mir-6866
- hsa-mir-6873
- hsa-mir-6885
- hsa-mir-6889
- hsa-mir-6890
- hsa-mir-761
- hsa-mir-877
- hsa-mir-940
- hsa-mir-943
